ceh-39 (Homeobox protein ceh-39)
Caenorhabditis elegans, GTRD 18.06

Method: at least one ChIP-seq meta-cluster of the factor in the promoter, -1000 to +100 bp from the transcription start site

Bound genes (566):
21ur-10927, 21ur-11529, 21ur-11631, 21ur-12120, 21ur-12279, 21ur-12807, 21ur-12931, 21ur-13468, 21ur-13616, 21ur-13751, 21ur-14295, 21ur-14300, 21ur-1658, 21ur-3824, 21ur-3995, 21ur-4974, 21ur-5293, 21ur-5521, 21ur-5974, 21ur-6600, 21ur-6777, 21ur-7070, 21ur-8955, 21ur-9577, aagr-3,
acin-1, act-1, act-2, adr-1, AH9.7, akir-1, alg-2, alg-5, apb-1, asg-2, ash-2, atp-1, atp-2, atp-3, attf-2, attf-3, attf-5, B0025.7, B0041.8, B0041.9, B0272.3, B0393.10, B0393.12, bag-1, bltp-3B,
bop-1, bra-1, C01G6.3, C02B8.6, C06A1.9, C06E1.1, C08F8.13, C14B9.10, C14F11.14, C14F5.10, C14F5.11, C15C6.3, C15H11.11, C17C3.22, C17C3.23, C17E4.20, C18A11.13, C24G6.10, C24G6.12, C26F1.13, C26F1.14, C26F1.3, C27F2.9, C29A12.1, C29E4.12,
C30C11.14, C34C12.2, C34E10.10, C35E7.5, C36E8.11, C37A2.8, C39B5.2, C49C3.15, C52E4.14, C52E4.8, C56C10.15, C56E6.11, car-1, cbp-1, ccar-1, cct-1, cct-8, cdc-48.1, cdc-6, cec-4, ceh-38, chd-7, chup-1, citk-1, cls-2,
clsp-1, cmtr-1, cnk-1, coa-5, coh-1, col-2, col-38, cox-5A, cox-5B, cox-6B, cpsf-1, crn-1, crt-1, csn-2, cTel55X.1, ctf-4, cul-2, cup-14, cyc-2.1, cyn-5, cyn-8, D1007.20, D1007.22, D2096.14, dhhc-10,
dld-1, dnbp-1, dnj-19, dot-1.1, dpff-1, dpm-3, dpy-30, drap-1, duxl-1, dyf-2, E01A2.9, E01B7.2, E02D9.1, E03H4.8, E03H4.9, eef-1A.1, eef-1G, eef-2, eelo-2, egg-5, egl-30, eif-3.C, ekl-4, elb-1, elof-1,
emb-1, enpl-1, eor-1, epg-9, epn-1, erd-2.2, F01G4.6, F07H5.5, F09G2.14, F09G2.2, F10E9.4, F10E9.5, F10E9.7, F13G3.10, F14H8.8, F15A4.2, F15G9.8, F15G9.t1, F15G9.t2, F17C11.15, F22B3.19, F22E12.10, F22E12.9, F22F1.6, F22F1.t7,
F26E4.14, F26E4.16, F27C1.16, F27C1.17, F27C1.2, F28D1.13, F29A7.8, F32D8.13, F33C8.7, F33C8.9, F33H2.3, F36A2.7, F36A2.9, F36H1.17, F38E11.10, F38E11.9, F39B2.14, F41D9.15, F41D9.t1, F41D9.t2, F44B9.11, F48A11.4, F54C4.4, F54C9.12, F54C9.14,
F54C9.16, F54C9.17, F54E7.10, F54E7.11, F56F3.10, F56F3.11, F56G4.6, F58D5.5, F58D5.t1, F59E12.14, farl-11, fau-1, fbxb-100, fbxb-107, fbxb-58, fbxl-2, fib-1, figl-1, fipr-17, fubl-2, fust-1, gclm-1, gldi-8, glr-6, gpap-1,
H05C05.2, H06I04.8, H06I04.9, H35N09.2, hat-1, his-3, his-31, his-32, his-37, his-4, his-5, his-6, his-63, his-64, his-67, his-68, hpo-18, hpo-9, hrpr-1, hrpu-1, hsp-1, hsp-110, hsp-60, hsr-9, htz-1,
hyls-1, icd-1, icd-2, ife-2, ifet-1, iff-2, ima-3, imb-1, imp-2, ins-39, ints-4, jtr-1, K01G5.10, K04C1.2, K07D4.2, K10D2.5, K11H12.12, K11H12.13, K11H12.8, K12H4.5, kbp-4, kle-2, knl-3, larp-1, lig-1,
lin-23, lin-36, lin-38, lin-53, lin-54, lin-7, lin-9, linc-2, linc-27, linc-60, linc-78, linc-91, LLC1.120, lsy-12, M02D8.3, M03C11.3, M03D4.78, M57.1, madd-3, madf-11, malt-1, mbk-1, mcm-7, mcrs-1, mdf-2,
mdt-19, mdt-9, mfsd-13.1, mif-3, mig-5, mir-353, mir-354, mir-51, mir-5549, mog-4, mrg-1, mrpl-37, mrpl-40, mrpl-49, mrps-7, mut-15, nap-1, ndab-2, ndc-80, ndub-8, nduc-2, nduv-3, nhr-47, nipi-3, nmat-2,
nono-1, nop-1, nos-3, nosr-1, npp-1, npp-3, npp-7, nra-2, nrde-3, nsf-1, nspc-17, ntl-11, ntl-2.1, nxf-1, pabp-2, par-2, pcf-11, pcn-1, pdi-3, pdtf-1, pfd-1, phb-1, phdh-1, picd-1, pinn-1,
pir-2, pix-1, pmk-2, pqbp-1.1, pqbp-1.2, pqn-53, pqn-59, pqn-70, praf-3, prp-19, puf-9, R01B10.7, R05F9.9, R07B7.20, R107.5, R10E11.10, R12E2.18, R151.11, R151.12, R160.11, rab-14, rab-18, rab-5, rbg-3, rbm-25,
rde-10, rfc-4, rheb-1, rib-2, rnp-6, rpl-11.2, rpl-12, rpl-13, rpl-14, rpl-15, rpl-18A, rpl-21, rpl-23, rpl-24, rpl-27A, rpl-28, rpl-29, rpl-3, rpl-31, rpl-32, rpl-35, rpl-35A, rpl-36, rpl-37A, rpl-38,
rpl-39, rpl-4, rpl-5, rpl-6, rpl-7A, rpn-3, rpn-9, rps-10, rps-12, rps-14, rps-15, rps-17, rps-19, rps-20, rps-23, rps-24, rps-26, rps-27, rps-27A, rps-28, rps-3A, rpsa-1, rsp-1, rsp-2, rsp-3,
rsp-8, rsr-1, sac-2, sam-4, sco-1, scpr-1, sec-61.G, seip-1, set-10, set-21, set-26, ska-3, skr-21, sls-2.2, sls-2.4, smc-5, smr-1, snr-1, snr-2, snr-4, snx-13, spcs-2, spcs-3, spin-4, spk-1,
sqd-1, sqv-3, sri-5, ssl-1, sti-1, sucl-1, sup-35, sup-36, swp-1, swsn-1, swsn-3, T02E1.9, T04C10.7, T04C10.8, T04C12.18, T04C12.24, T06D8.9, T07D3.12, T10B5.3, T13C5.6, T26E3.11, T26E3.8, T27A8.8, T28F4.1, taf-4,
taf-6.2, tag-325, tap-1, tasp-1, tba-2, tbb-1, tbc-14, thoc-7, tif-1A, tmem-107, top-2, tos-1, tra-4, trm-2A, tsr-2, ubc-19, ubc-9, ubql-1, uggt-1, unc-40, ung-1, VF15C11L.1, vha-1, vha-15, vig-1,
vps-32.1, vps-60, vps-72, W04D2.4, W05H9.4, W06B11.7, W06B11.9, W08E12.7, W08E3.4, wapl-1, WBGene00007069, wbp-4, wee-1.3, wip-1, xnd-1, Y17D7C.3, Y17G9B.5, Y22D7AL.10, Y24D9A.10, Y24D9A.9, Y37E11AL.3, Y37E3.21, Y37E3.22, Y37E3.27, Y38A10A.10,
Y38A10A.8, Y39B6A.43, Y39E4B.6, Y41C4A.11, Y41C4A.23, Y41C4A.9, Y41D4B.4, Y41E3.1, Y41E3.459, Y43F4B.10, Y46G5A.7, Y46G5A.8, Y48A6B.3, Y48A6C.4, Y53C12B.1, Y53F4B.19, Y53F4B.47, Y53G8AM.8, Y54E5A.5, Y54G11A.17, Y55F3AR.2, Y56A3A.31, Y57G11C.3, Y62E10A.20, Y69H2.7,
Y71H2AM.20, Y77E11A.7, Y87G2A.1, Y87G2A.18, ZC204.14, ZC506.1, zen-4, zfp-3, zfyv-19, ZK154.6, ZK154.8, ZK154.t3, ZK643.2, ZK643.5, zwl-1, zyg-1
